Gastro-Enteropancreatic Neuroendocrine Tumor
Rattus norvegicus, Rat Genome Database disease ontology annotations

Identifier: DOID:9005936
Synonyms: Gastroenteropancreatic neuroendocrine tumor
Parent terms: is a neuroendocrine tumor; is a pancreatic cancer; is a Stomach Neoplasms; is a Intestinal Neoplasms
Evidence codes: ISO sequence orthology

Genes annotated directly (19):
- Atm (ATM serine/threonine kinase): disease progression, ISO PMID:22485171
- Gfi1 (growth factor independent 1 transcriptional repressor): ISO from CTD PMID:29915428
- Il10 (interleukin 10): ISO from CTD PMID:29915428
- Ikzf3 (IKAROS family zinc finger 3): ISO from CTD PMID:29915428
- Atrx (ATRX, chromatin remodeler): severity, ISO PMID:26026117
- Pou2f2 (POU class 2 homeobox 2): ISO from CTD PMID:29915428
- Gata3 (GATA binding protein 3): ISO from CTD PMID:29915428
- Il2rb (interleukin 2 receptor subunit beta): ISO from CTD PMID:29915428
- Ptprc (protein tyrosine phosphatase, receptor type, C): ISO from CTD PMID:29915428
- Notch2 (notch receptor 2): ISO from CTD PMID:29915428
- Cd86 (CD86 molecule): ISO from CTD PMID:29915428
- Ciita (class II, major histocompatibility complex, transactivator): ISO from CTD PMID:29915428
- Daxx (death-domain associated protein): severity, ISO PMID:26026117
- Ikzf1 (IKAROS family zinc finger 1): ISO from CTD PMID:29915428
- Eomes (eomesodermin): ISO from CTD PMID:29915428
- Runx3 (RUNX family transcription factor 3): ISO from CTD PMID:29915428
- Serpina1 (serpin family A member 1): ISO from CTD PMID:29915428
- Cxcr4 (C-X-C motif chemokine receptor 4): severity, ISO PMID:26259237
- Cd53 (Cd53 molecule): ISO from CTD PMID:29915428
